Gene list: Bonemarrow
Species: Homo sapiens
Database: Enrichr library Human Gene Atlas
Set type: genes expressed above or below average in a tissue or tissue sample
Resource: http://biogps.org/downloads/

Genes (52):
ABCA13, ADGRG3, ADIPOR1, ANKRD35, AZU1, BPI, CAMP, CD177, CEACAM1, CEACAM3, CEACAM8, CEBPE, CLC, CTSG, CYP27C1, CYP4F3, DCAF12, DEFA4, DHRS13, DNAJB13, ELANE, EPX, ESS2, FAM194C, FAR2,
FCAR, HBB, HMCN1, HSPA13, LCN2, LPCAT3, LTF, MAPK4, MKRN1, MMP8, MMP9, MPO, MS4A3, NOD1, PGLYRP1, PPP4R1L, PRG2, PRG3, PRTN3, RARG, RNASE2, RNASE3, S100A12, SIGLEC5, SLC25A37,
SLC25A39, SRGN
